# CUGCAGU

Organism: Sus scrofa
Source: miEAA, miRBase Seed family mature

microRNAs (1):
- ssc-miR-17-3p
